# isolated microphthalmia 8

Organism: Xenopus tropicalis
Source: Alliance of Genome Resources disease annotations
Evidence codes: IEA electronic annotation

An isolated microphthalmia characterized by bilateral severe microphthalmia autosomal recessive inheritance of that has material basis in homozygous mutation in the ALDH1A3 gene on chromosome 15q26.

Associated genes (1):
- aldh1a3 (aldehyde dehydrogenase 1 family member A3): implicated via orthology, IEA based on ALDH1A3 (Hsa)

Identifier: DOID:0060841
Synonyms: ALDH1A3-related condition; MCOP8
Parent terms: is a autosomal recessive disease; is a isolated microphthalmia
